# cellular response to nutrient levels (GO:0031669)

Organism: Drosophila melanogaster
Source: FlyEnrichr library GO Biological Process 2018
Set type: genes annotated to a Gene Ontology biological process

Genes (63):
AMPKalpha, Atg1, Atg12, Atg14, Atg16, Atg17, Atg18a, Atg2, Atg3, Atg5, Atg6, Atg7, Atg9, BI-1, Bruce, Buffy, car, CG30349, chico, Dcp-1, Debcl, DopEcR, dor, EndoA, Erk7,
Ets97D, foxo, GLaz, Glys, Gnmt, HDAC4, hid, Ilp6, InR, Lpin, Lrrk, Lst, lt, melt, Mitf, Myc, p53, Pi3K59F, Pi3K92E, Rack1, Raf, RagA-B, RagC-D, raptor, Ras85D,
rictor, rl, rush, smid, SNF4Agamma, spidey, spin, sug, Syx17, mTor, Vps11, Vps16A, Vps39
